Set: negative regulation of transcription, dna-templated
Species: Homo sapiens
Database: Harmonizome dataset GO Biological Process Annotations 2015
Description: Any process that stops, prevents, or reduces the frequency, rate or extent of cellular DNA-templated transcription. (Gene Ontology, GO_0045892)
Link: http://amigo.geneontology.org/amigo/term/GO:0045892
Set type: biological process

Genes (943):
ADIPOQ, AEBP1, AEBP2, AHR, AHRR, AJUBA, AKIRIN2, ALX1, ANKRD1, ANKRD2, ANKRD33, ARHGAP35, ARID1A, ARID4A, ARID5A, ARID5B, ARX, ASCL1, ASCL2, ASXL1, ASXL2, ATF3, ATF7IP, ATN1, ATP8B1,
ATRX, ATXN1, ATXN1L, AURKB, AXIN1, BACH1, BACH2, BAHD1, BARX2, BASP1, BATF3, BAZ2A, BCL11A, BCL3, BCL6, BCL6B, BCL7A, BCLAF1, BCOR, BEND6, BHLHE22, BHLHE40, BHLHE41, BIRC5, BMAL1,
BMP2, BMP4, BMP7, BPTF, BRCA1, BRD7, BRMS1, BRMS1L, BTAF1, BTRC, C1D, C1QBP, CALCA, CALR, CAPN3, CAV1, CBFA2T2, CBFA2T3, CBX1, CBX2, CBX3, CBX4, CBX5, CBX6, CBX7,
CBX8, CBY1, CC2D1A, CC2D1B, CCDC85B, CCND1, CD36, CD38, CDC73, CDK5, CDK5R1, CDKN1B, CDKN1C, CDKN2A, CDX2, CDX4, CEBPA, CEBPB, CELA1, CENPF, CGGBP1, CHCHD3, CHD8, CHMP1A, CIART,
CIC, CIITA, CIPC, CIRSR, CITED1, CITED2, CLOCK, CNOT1, CNOT2, COMMD7, COPS2, CPEB3, CREB1, CREBBP, CREBZF, CREM, CRY1, CRY2, CRYM, CTBP1, CTBP2, CTCF, CTNNB1, CTNNBIP1, CTR9,
CUX1, CUX2, DAB2, DAB2IP, DACH1, DACT1, DAP, DAXX, DCAF1, DDIT3, DDX20, DDX5, DEAF1, DEDD, DEDD2, DEPDC1, DICER1, DKK1, DKK3, DLL4, DLX1, DLX2, DLX4, DMAP1, DMBX1,
DMRT1, DNAJA3, DNAJB5, DNAJC17, DNMT1, DNMT3A, DNMT3B, DNMT3L, DOT1L, DR1, DRAP1, DRD3, DUSP22, DUSP26, E2F1, E2F6, E2F7, E2F8, E4F1, EAPP, EDN1, EDNRB, EED, EFNA1, EGR1,
EHMT1, EHMT2, EID1, EID2, ELANE, ELF3, ELK3, ELK4, EN1, ENO1, EOMES, EP300, EPC1, EREG, ERF, ERN2, ESR2, ESRRA, ESX1, ETS2, ETV3, ETV6, ETV7, EZH1, EZH2,
FABP4, FASLG, FBXW11, FERD3L, FEZF1, FEZF2, FGF9, FGFR1, FGFR2, FGFR3, FHL2, FLCN, FLNA, FNIP1, FNIP2, FOSB, FOXA1, FOXA2, FOXC2, FOXD1, FOXD3, FOXE1, FOXF1, FOXF2, FOXG1,
FOXH1, FOXJ1, FOXK1, FOXL2, FOXM1, FOXN3, FOXO1, FOXO3, FOXP1, FOXP2, FOXP3, FOXP4, FOXS1, FST, FZD1, FZD8, GABPA, GAS6, GATA1, GATA2, GATA3, GATA6, GATAD2A, GCFC2, GCLC,
GFI1, GFI1B, GLI2, GLI3, GLIS1, GLIS2, GLIS3, GMNN, GPS2, GREM1, GSC, GZF1, H1-5, HAND1, HAT1, HBE1, HBZ, HCFC1, HCFC2, HDAC1, HDAC10, HDAC2, HDAC3, HDAC4, HDAC5,
HDAC6, HDAC7, HDAC8, HDAC9, HDGF, HDGFL1, HELLS, HELT, HES1, HES2, HES3, HES5, HES7, HESX1, HEXIM1, HEXIM2, HEY1, HEY2, HEYL, HHEX, HIC1, HIC2, HIF1AN, HINFP, HIPK2,
HIVEP1, HMBOX1, HMG20A, HMGA1, HMGA2, HMGB1, HMGB2, HMX1, HNF1B, HNRNPA2B1, HNRNPAB, HOMEZ, HOPX, HOXA2, HOXA7, HOXB3, HOXB4, HOXC8, HOXD8, HOXD9, HR, HSBP1, HSF1, HSF4, HSPA8,
ID1, ID2, ID3, ID4, IFI16, IFI27, IFNA2, IFNG, IFNL1, IGBP1, IKZF1, IKZF4, IL4, ILF3, ING4, INPP5K, INSM1, IRF1, IRF2, IRF2BPL, IRF3, IRF7, IRF8, ISL1, JARID2,
JAZF1, JDP2, JUN, JUNB, JUND, KANK2, KAT5, KAT6A, KAT6B, KAT8, KCNIP3, KCTD1, KDM1A, KDM2B, KDM4A, KDM5B, KDM5C, KHDRBS1, KLF10, KLF11, KLF12, KLF4, KLF5, KMT2D, KMT5A,
L3MBTL1, LANCL2, LCOR, LDB1, LEF1, LEFTY1, LEP, LGR4, LHX1, LHX9, LIMD1, LIMS1, LMCD1, LMO1, LOXL2, LOXL3, LPIN1, LRP8, LRRFIP1, MACROH2A1, MACROH2A2, MAD2L2, MAEL, MAF, MAF1,
MAGEA1, MAGED1, MAP2K5, MAP3K10, MAPK15, MBD1, MBD2, MBD3, MDFI, MDFIC, MDM2, MDM4, MECOM, MECP2, MED1, MED25, MEF2A, MEF2C, MEIS2, MEN1, MEPCE, MESP1, MITF, MKX, MLIP,
MLX, MLXIPL, MNT, MOSPD1, MPHOSPH8, MSC, MSX1, MSX2, MT3, MTA2, MTA3, MTDH, MTERF3, MTF2, MUC1, MXD1, MXD3, MXD4, MXI1, MYB, MYBBP1A, MYC, MYF6, MYOCD, MYPOP,
MZF1, N4BP2L2, NAB1, NAB2, NACC1, NACC2, NANOG, NCK1, NCOA2, NCOR1, NCOR2, NDUFA13, NEDD4, NEDD4L, NELFA, NELFB, NELFCD, NELFE, NEUROG3, NFATC2, NFATC4, NFE2L3, NFIA, NFIC, NFIL3,
NFIX, NFKB1, NFKB2, NFX1, NFXL1, NIPBL, NKAP, NKRF, NKX2-1, NKX2-5, NKX3-1, NKX3-2, NKX6-1, NKX6-2, NOC2L, NODAL, NOG, NONO, NOSTRIN, NOTCH1, NOTCH2, NPAS1, NR0B1, NR0B2, NR1D1,
NR1D2, NR1H2, NR1H3, NR1H4, NR1I2, NR1I3, NR2C1, NR2E1, NR2E3, NR2F1, NR2F2, NR2F6, NR6A1, NRARP, NRG1, NRIP1, NRIP2, NSD1, NSD2, NSD3, OLIG2, OLIG3, ORC2, OSR1, OSR2,
OTUD7B, OVOL1, OVOL2, PA2G4, PAF1, PARP1, PATZ1, PAWR, PAX2, PAX3, PAX4, PAX5, PAX6, PAX9, PAXBP1, PBXIP1, PCGF2, PCGF6, PDCD4, PDE2A, PDGFB, PDX1, PER1, PER2, PER3,
PEX14, PEX2, PFDN5, PHB1, PHB2, PHF12, PHF14, PIAS1, PIAS4, PKIA, PKIG, PLCB1, PLK1, PLK3, PML, POU1F1, POU2F1, POU3F3, POU4F1, POU4F2, PPARA, PPARD, PPARG, PPARGC1B, PPID,
PPM1A, PPM1F, PPP1R13L, PRAME, PRAMEF1, PRAMEF15, PRAMEF16, PRAMEF17, PRAMEF2, PRAMEF22, PRAMEF6, PRDM1, PRDM13, PRDM16, PRDM5, PRDM6, PRDM8, PRDX5, PRICKLE1, PRMT2, PRMT5, PRMT6, PROP1, PROX1, PRRX1,
PSEN1, PSMC5, PSMD10, PSPC1, PTCH1, PTH, PTPRK, PURA, PURB, RAMP3, RARA, RARB, RARG, RASD1, RB1, RBBP7, RBBP8, RBFOX2, RBL1, RBM15, RBM15B, RBPJ, RCOR1, RCOR2, RECQL5,
REL, RELA, RELB, REST, RFC1, RFX3, RFX5, RING1, RIOX1, RIOX2, RIPPLY1, RIPPLY3, RITA1, RLIM, RNF168, RNF2, RNF8, RPS14, RPS27A, RPS6KA5, RREB1, RRP8, RSF1, RTF1, RUNX1T1,
RUNX2, RUNX3, RXRA, RYBP, S100A1, SALL1, SALL2, SALL4, SAMD11, SAP130, SAP30, SATB1, SATB2, SBNO2, SCGB1A1, SCMH1, SCRT1, SCRT2, SCX, SEMA4D, SET, SETDB1, SETDB2, SFMBT1, SFPQ,
SFRP1, SFRP2, SHH, SHOX2, SIM2, SIN3A, SIN3B, SIRT1, SIRT2, SIRT4, SIRT5, SIRT7, SIX1, SIX3, SIX4, SIX5, SKI, SKIL, SKOR1, SKOR2, SLA2, SMAD2, SMAD3, SMAD4, SMAD7,
SMARCA2, SMARCA4, SMARCA5, SMARCC2, SMARCE1, SMO, SMURF2, SMYD1, SMYD2, SNAI1, SNAI2, SNCA, SNW1, SNX6, SORBS3, SOX10, SOX11, SOX14, SOX15, SOX17, SOX18, SOX2, SOX3, SOX5, SOX6,
SOX7, SOX8, SOX9, SP100, SP3, SPDEF, SPEN, SPI1, SRC, SREBF1, SREBF2, STAT1, STAT3, STAT6, STRAP, STRN3, SUDS3, SUFU, SUMO1, SUPT4H1, SUPT5H, SUV39H1, SUV39H2, SUZ12, TAF1A,
TAF1B, TAF1C, TAF1D, TAF3, TAF7, TAF9B, TAGLN3, TAL1, TBL1X, TBL1XR1, TBP, TBPL2, TBX15, TBX18, TBX2, TBX20, TBX22, TBX3, TBX6, TBXT, TCEAL1, TCEAL7, TCERG1, TCF21, TCF25,
TCF3, TCF7L1, TCF7L2, TCP10L, TDG, TFAP2A, TFAP2B, TFAP2C, TFAP4, TFCP2L1, TFDP2, TGFB1, TGIF1, THAP7, THRA, THRB, TIMELESS, TLE1, TLE2, TLE4, TLE5, TNF, TNFRSF4, TNFSF4, TNP1,
TNRC18, TP53, TP63, TP73, TPR, TRAF6, TRAF7, TRIB3, TRIM11, TRIM24, TRIM27, TRIM28, TRIM29, TRIM33, TRIM37, TRPS1, TSC22D3, TSC22D4, TSG101, TSHZ3, TWIST1, TWIST2, TXN, TXNIP, UBA52,
UBB, UBC, UBE2D1, UBE2D3, UBE2I, UBP1, UBR2, UHRF1, UIMC1, URI1, USP2, USP3, USP47, USP9X, UXT, VAX1, VAX2, VDR, VEGFA, VHL, VLDLR, VPS72, WDTC1, WNT10B, WNT11,
WNT4, WNT5A, WT1, WWC1, WWC2, WWC3, WWP1, WWP2, WWTR1, XCL1, XPO1, XRCC5, XRCC6, YAF2, YBX1, YBX3, YEATS2, YLPM1, YWHAB, YWHAQ, YY1, ZBED6, ZBTB1, ZBTB14, ZBTB16,
ZBTB18, ZBTB20, ZBTB32, ZBTB33, ZBTB38, ZBTB4, ZBTB42, ZBTB7A, ZC3H8, ZEB1, ZEB2, ZFHX3, ZFP36, ZFP57, ZFP90, ZFPM1, ZFPM2, ZGLP1, ZGPAT, ZHX1, ZHX2, ZHX3, ZIC2, ZKSCAN3, ZMYND11,
ZMYND15, ZMYND8, ZNF12, ZNF136, ZNF148, ZNF157, ZNF174, ZNF189, ZNF202, ZNF205, ZNF217, ZNF219, ZNF224, ZNF24, ZNF253, ZNF254, ZNF256, ZNF263, ZNF268, ZNF281, ZNF282, ZNF345, ZNF350, ZNF366, ZNF382,
ZNF423, ZNF425, ZNF431, ZNF488, ZNF496, ZNF536, ZNF540, ZNF593, ZNF639, ZNF675, ZNF703, ZNF746, ZNF8, ZNF91, ZNF93, ZNHIT1, ZP3, ZSCAN10
